Organism: Drosophila melanogaster
Source: Gene Ontology annotations
Aspect: biological process
Evidence codes: IBA biological aspect of ancestor; IEA electronic annotation; TAS traceable author statement

Genes annotated directly (2):
- IleRS: involved in, TAS PMID:26761199; IEA; IBA
- IleRS-m: involved in, TAS PMID:26761199; IEA; IBA

GO term: isoleucyl-tRNA aminoacylation
The process of coupling isoleucine to isoleucyl-tRNA, catalyzed by isoleucyl-tRNA synthetase. The isoleucyl-tRNA synthetase is a class-I synthetase. The activated amino acid is transferred to the 2'-OH group of a isoleucine-accetping tRNA. The 2'-O-aminoacyl-tRNA will ultimately migrate to the 3' position via transesterification.
Identifier: GO:0006428
Parent terms: is a tRNA aminoacylation for protein translation
